GO term: regulation of cell activation
Species: Rattus norvegicus
Database: Gene Ontology annotations
Description: Any process that modulates the frequency, rate or extent of cell activation, the change in the morphology or behavior of a cell resulting from exposure to an activating factor such as a cellular or soluble ligand.
Identifier: GO:0050865
Parent terms: is a regulation of cellular process; is a regulation of multicellular organismal process
Regulates: regulates cell activation
Child terms with annotated genes: regulation of leukocyte activation (588); regulation of platelet activation (50); regulation of satellite cell activation involved in skeletal muscle regeneration (3); negative regulation of cell activation (237); positive regulation of cell activation (374); regulation of astrocyte activation (6); regulation of hepatic stellate cell activation (15)
Aspect: biological process
Further genes annotated only to more specific terms: 647
Evidence codes: ISO sequence orthology

Genes annotated directly (1):
- Lmo4 (LIM domain only 4): acts upstream of or within, ISO
